Organism: Homo sapiens
Source: Enrichr library GO Biological Process 2026
Set type: genes annotated to a Gene Ontology biological process
Resource: http://www.geneontology.org/

Genes (26):
- PNPT1 (polyribonucleotide nucleotidyltransferase 1)
- TFB2M (transcription factor B2, mitochondrial)
- SLC25A33 (solute carrier family 25 member 33)
- MTERF1 (mitochondrial transcription termination factor 1)
- MYG1 (MYG1 exonuclease)
- C1QBP (complement C1q binding protein)
- TFAM (transcription factor A, mitochondrial)
- FASTKD4 (FASTK mitochondrial RNA regulator 4)
- FOXO3 (forkhead box O3)
- FASTKD3 (FASTK mitochondrial RNA regulator 3)
- ELAC2 (elaC ribonuclease Z 2)
- FASTK (Fas activated serine/threonine kinase)
- GRSF1 (G-rich RNA sequence binding factor 1)
- FASTKD1 (FASTK mitochondrial RNA regulator 1)
- TRMT10C (tRNA methyltransferase 10C, mitochondrial RNase P subunit)
- TWNK (twinkle mtDNA helicase)
- NSUN4 (NOP2/Sun RNA methyltransferase 4)
- FASTKD5 (FASTK mitochondrial RNA regulator 5)
- MRPL12 (mitochondrial ribosomal protein L12)
- TRMT61B (tRNA methyltransferase 61B)
- SUPV3L1 (Suv3 like RNA helicase)
- TFB1M (transcription factor B1, mitochondrial)
- FASTKD2 (FASTK mitochondrial RNA regulator 2)
- MTERF2 (mitochondrial transcription termination factor 2)
- EARS2 (glutamyl-tRNA synthetase 2, mitochondrial)
- POLRMT (RNA polymerase mitochondrial)

Gene set: Mitochondrial RNA Metabolic Process (GO:0000959)
